Amelocerebrohypohidrotic syndrome
Homo sapiens, Orphanet rare diseases and associated genes

A genetically heterogeneous autosomal recessive syndrome characterized by the triad of amelogenesis imperfect, infantile onset epilepsy, intellectual disability with or without regression and dementia.

Identifier: ORPHA:1946
Parent terms: is a Ectodermal dysplasia syndrome; is a Malformation syndrome with odontal and/or periodontal component; is a Rare syndromic intellectual disability without multiple congenital anomalies/dysmorphic syndrome; is a Genetic malformation syndrome with odontal and/or periodontal component

Associated genes (2):
- ROGDI (rogdi atypical leucine zipper): disease-causing germline mutation(s) (loss of function), PMID:22424600
- SLC13A5 (solute carrier family 13 member 5): disease-causing germline mutation(s), PMID:27600704
